Set: PMC8346236-NIHMS1724355-supplement-6.xlsx-HBEC Down genes-Tead peaks-Unnamed 5
Species: Homo sapiens
Database: Enrichr library Rummagene signatures
Study: PMC8346236
Set type: gene sets mined from supplementary tables of open-access papers
Resource: https://rummagene.com/

Labelled down (20):
- SKA2 (spindle and kinetochore associated complex subunit 2)
- ACER2 (alkaline ceramidase 2)
- MB21D2 (Mab-21 domain containing 2)
- IL34 (interleukin 34)
- GRAMD2A (GRAM domain containing 2A)
- HSPG2 (heparan sulfate proteoglycan 2)
- DCBLD2 (discoidin, CUB and LCCL domain containing 2)
- GRB14 (growth factor receptor bound protein 14)
- IDH2 (isocitrate dehydrogenase (NADP(+)) 2)
- CARD10 (caspase recruitment domain family member 10)
- PRAG1 (PEAK1 related, kinase-activating pseudokinase 1)
- RHOD (ras homolog family member D)
- PPP2R2B (protein phosphatase 2 regulatory subunit Bbeta)
- HSPB1 (heat shock protein family B (small) member 1)
- PAQR7 (progestin and adipoQ receptor family member 7)
- DBN1 (drebrin 1)
- MACC1 (MET transcriptional regulator MACC1)
- IL17RE (interleukin 17 receptor E)
- CCN2 (cellular communication network factor 2)
- SCARA3 (scavenger receptor class A member 3)
